# developmental and epileptic encephalopathy 72

Organism: Caenorhabditis elegans
Source: Alliance of Genome Resources disease annotations
Evidence codes: IEA electronic annotation

A developmental and epileptic encephalopathy characterized by onset around 5 months of age of infantile spasms, hypsarrhythmia on EEG, and severely delayed psychomotor development with impaired or absent walking and language skills that has material basis in heterozygous mutation in the NEUROD2 gene on chromosome 17q12.

Associated genes (1):
- cnd-1 (Neurogenic differentiation factor 1): implicated via orthology, IEA based on NEUROD2 (Hsa)

Identifier: DOID:0112208
Synonyms: DEE72; early infantile epileptic encephalopathy 72; EIEE72; NEUROD2-RELATED CONDITION
Parent terms: is a early infantile epileptic encephalopathy; is a autosomal dominant disease; is a developmental and epileptic encephalopathy
